# iron ion transmembrane transporter activity

Organism: Gallus gallus
Source: Gene Ontology annotations
Aspect: molecular function
Evidence codes: IBA biological aspect of ancestor; IEA electronic annotation; ISS sequence or structural similarity

Enables the transfer of iron (Fe) ions from one side of a membrane to the other.

Genes annotated directly (2):
- SLC11A1 (solute carrier family 11 member 1): enables, ISS; IBA
- SLC40A1 (solute carrier family 40 member 1): enables, IEA; IBA

Genes annotated directly: enables, IEA (5):
MCOLN1, MCOLN2, SLC11A2, SLC25A28, SLC25A37

Identifier: GO:0005381
Synonyms: iron cation channel activity; iron channel activity; iron transporter activity; transmembrane iron ion permease activity; transmembrane iron permease activity
Parent terms: is a transition metal ion transmembrane transporter activity
Child terms with annotated genes: ferrous iron transmembrane transporter activity (3)
